Compound: WAY-297003
Species: Homo sapiens
Database: Probes & Drugs

Targets (6):
- MAPK1 (mitogen-activated protein kinase 1): biochemical pActivity 5.0
- MMP13 (matrix metallopeptidase 13): biochemical pActivity 4.9
- FFP: biochemical pActivity 4.4
- PKM (pyruvate kinase M1/2): biochemical pActivity 6.15
- MAPT (microtubule associated protein tau): biochemical pActivity 4.75
- HSD17B10 (hydroxysteroid 17-beta dehydrogenase 10): biochemical pActivity 5.3
